Organism: Gallus gallus
Source: Gene Ontology annotations
Aspect: biological process
Evidence codes: IEA electronic annotation

Genes annotated directly (1):
- CCDC66 (coiled-coil domain containing 66): involved in, IEA

Further genes annotated to more specific terms (10):
- GDI1 (GDP dissociation inhibitor 1)
- CROCC (ciliary rootlet coiled-coil, rootletin)
- LZTFL1 (leucine zipper transcription factor like 1)
- DZIP1 (DAZ interacting zinc finger protein 1)
- IFT27 (intraflagellar transport 27)
- LOC107051449 (beta-arrestin-1)
- A0A3Q2UD49
- GRK2 (G protein-coupled receptor kinase 2)
- CCDC88A (coiled-coil domain containing 88A)
- GAS8 (growth arrest specific 8)

GO term: regulation of protein localization to cilium
Any process that modulates the frequency, rate or extent of protein localization to cilium.
Identifier: GO:1903564
Parent terms: is a regulation of protein localization
Regulates: regulates protein localization to cilium
Child terms with annotated genes: negative regulation of protein localization to cilium (5); positive regulation of protein localization to cilium (5); regulation of protein localization to ciliary membrane (4)
